PMC9400428-7272371.f2.docx-1-FOXJ1 FOXJ1
Homo sapiens, Enrichr library Rummagene transcription factors

Study: PMC9400428
Set type: gene sets mined from supplementary tables of open-access papers
Resource: https://rummagene.com/

Genes (51):
ADRB2, CCL4, CCL4L1, CCL4L2, CMPK2, COMT, CSF2, CSF3, CTLA4, CYP27B1, DEFB4A, DEFB4B, FCGR2A, FCGR2B, FCGR2C, GJB2, GLRX, GOT2, GSTP1, HSPA1A, HSPA1B, ICOS, IDH1, IDH2, IFITM2,
IFITM3, IL11, IL13, IL18, IL1A, IL1RN, IL2, IL2RG, IL5, IL7R, INSRR, KLRG1, LCN2, LGALS3, LSAMP, MICA, MICB, MIF, MMP8, MMP9, MUC5AC, NFE2L2, NGF, NR3C1, SLC9A6,
TREX1
